microRNA set: angiotensin-activated signaling pathway
Species: Homo sapiens
Database: miEAA, miRPathDB GO Biological process mature

microRNAs (6):
- hsa-miR-145-5p
- hsa-miR-124-3p
- hsa-miR-135a-5p
- hsa-miR-144-5p
- hsa-miR-203a-3p
- hsa-miR-199a-5p
